# decreased susceptibility to xenobiotic induced morbidity/mortality

Organism: Rattus norvegicus
Source: Rat Genome Database, Mammalian Phenotype annotations

increase in the amount of a compound foreign to living organisms required to cause death or diseased state

Genes whose perturbation gives this phenotype (1):
- Ahr (aryl hydrocarbon receptor): PMID:34747641

Identifier: MP:0009767
Synonyms: decreased sensitivity to xenobiotic induced morbidity/mortality; increased resistance to xenobiotic induced morbidity/mortality
Parent terms: is a decreased susceptibility to induced morbidity/mortality; is a abnormal xenobiotic induced morbidity/mortality
